Organism: Schizosaccharomyces pombe
Source: PomBase single-locus phenotype annotations

Genes whose perturbation gives this phenotype (1):
- ubc11 (ubiquitin-conjugating enzyme E2-C Ubc11): ubc11-P93L (amino_acid_mutation, Not assayed or wild type, Western blot assay) PMID:23442800

Phenotype: increased anaphase-promoting complex binding
A molecular function phenotype in which the binding of one protein to the anaphase-promoting complex (APC) occurs to a greater extent than normal. The protein whose binding to the APC may be encoded by the mutated gene, or may be encoded by a different gene.
Identifier: FYPO:0003592
Parent terms: is a increased protein-protein interaction; is a abnormal protein complex binding
